ubiquitin ligase complex
Homo sapiens, miEAA, miRPathDB GO Cellular component mature

microRNAs (19):
hsa-miR-100-5p, hsa-miR-101-3p, hsa-miR-15a-5p, hsa-miR-16-5p, hsa-miR-195-5p, hsa-miR-196a-5p, hsa-miR-19b-3p, hsa-miR-21-5p, hsa-miR-3148, hsa-miR-340-5p, hsa-miR-4667-5p, hsa-miR-4700-5p, hsa-miR-548aa, hsa-miR-548ap-3p, hsa-miR-548t-3p, hsa-miR-5701, hsa-miR-628-3p, hsa-miR-651-3p, hsa-miR-7111-5p
